hormone-mediated signaling pathway
Rattus norvegicus, Gene Ontology annotations

The series of molecular signals mediated by the detection of a hormone.

Identifier: GO:0009755
Synonyms: hormone mediated signalling
Parent terms: is a signal transduction; part of cellular response to hormone stimulus
Child terms with annotated genes: thyroid hormone receptor signaling pathway (4); hormone-mediated apoptotic signaling pathway (3); adiponectin-activated signaling pathway (9); prolactin signaling pathway (4); somatostatin signaling pathway (6); steroid hormone receptor signaling pathway (67); retinoic acid receptor signaling pathway (25); vitamin D receptor signaling pathway (4)
Aspect: biological process
Evidence codes: IBA biological aspect of ancestor; IDA direct assay; IEA electronic annotation; IMP mutant phenotype; ISO sequence orthology; ISS sequence or structural similarity

Genes annotated directly (11):
- Gcgr (glucagon receptor): involved in, IMP PMID:15687107; IDA PMID:17010343
- Lhcgr (luteinizing hormone/choriogonadotropin receptor): involved in, IDA PMID:2502842; IBA
- Ostn (osteocrin): acts upstream of or within, ISO | involved in, IBA
- Ghr (growth hormone receptor): involved in, IDA PMID:11064147
- Ren (renin): acts upstream of or within, ISO
- Nr5a1 (nuclear receptor subfamily 5, group A, member 1): involved in, IDA PMID:25057110; IBA
- Crhbp (corticotropin releasing hormone binding protein): involved in, ISS; IBA; ISO
- Jak2 (Janus kinase 2): involved in, IDA PMID:11064147
- Ptpn11 (protein tyrosine phosphatase, non-receptor type 11): acts upstream of or within, ISO
- Ghsr (growth hormone secretagogue receptor): involved in, ISS; IBA; IEA; ISO
- Cuzd1 (CUB and zona pellucida-like domains 1): involved in, IDA PMID:11416020

Genes annotated directly: involved in, IBA (8):
- Fshr (follicle stimulating hormone receptor)
- Nr1d1 (nuclear receptor subfamily 1, group D, member 1)
- Nr1d2 (nuclear receptor subfamily 1, group D, member 2)
- Nr5a2 (nuclear receptor subfamily 5, group A, member 2)
- Ppara (peroxisome proliferator activated receptor alpha)
- Pparg (peroxisome proliferator-activated receptor gamma)
- Rxfp1 (relaxin family peptide receptor 1)
- Tshr (thyroid stimulating hormone receptor)

Genes annotated directly: involved in, IEA; ISO (4):
Adipor1, Gnaq, Lats1, Lats2

Genes annotated directly: involved in, IEA (5):
Agrp, Crhr1, Asip, Crhr2, Trh

Genes annotated directly: involved in, ISO (4):
Rxra, Nr1h3, Kdm3a, Thra

Further genes annotated to more specific terms (103):
- Safb (scaffold attachment factor B)
- Gprin3 (GPRIN family member 3)
- Rbfox2 (RNA binding fox-1 homolog 2)
- Defa3 (defensin alpha 3)
- Crh (corticotropin releasing hormone)
- Prl (prolactin)
- Rarg (retinoic acid receptor, gamma)
- Errfi1 (ERBB receptor feedback inhibitor 1)
- Ccdc62 (coiled-coil domain containing 62)
- Csnk2b (casein kinase 2 beta)
- Nr1h2 (nuclear receptor subfamily 1, group H, member 2)
- Esrrb (estrogen-related receptor beta)
- Pde3a (phosphodiesterase 3A)
- Tbx1 (T-box transcription factor 1)
- Adipoq (adiponectin, C1Q and collagen domain containing)
- Zdhhc7 (zDHHC palmitoyltransferase 7)
- Sstr5 (somatostatin receptor 5)
- Ube3a (ubiquitin protein ligase E3A)
- Olr59 (olfactory receptor 59)
- Ubr5 (ubiquitin protein ligase E3 component n-recognin 5)
- Abhd2 (abhydrolase domain containing 2, acylglycerol lipase)
- Cyp26a1 (cytochrome P450, family 26, subfamily a, polypeptide 1)
- Daxx (death-domain associated protein)
- Rara (retinoic acid receptor, alpha)
- Prlr (prolactin receptor)
- Cst11 (cystatin 11)
- Andpro (androgen regulated protein)
- Snw1 (SNW domain containing 1)
- Ddx17 (DEAD-box helicase 17)
- Il23r (interleukin 23 receptor)
- Rarb (retinoic acid receptor, beta)
- Esr1 (estrogen receptor 1)
- Greb1l (GREB1 like retinoic acid receptor coactivator)
- Slc27a1 (solute carrier family 27 member 1)
- Pml (PML nuclear body scaffold)
- Esrra (estrogen related receptor, alpha)
- Crkl (CRK like proto-oncogene, adaptor protein)
- Acsl1 (acyl-CoA synthetase long-chain family member 1)
- Trerf1 (transcriptional regulating factor 1)
- Esr2 (estrogen receptor 2)
- Tmf1 (TATA element modulatory factor 1)
- Actn4 (actinin alpha 4)
- Ywhah (tyrosine 3-monooxygenase/tryptophan 5-monooxygenase activation protein, eta)
- Rela (RELA proto-oncogene, NF-kB subunit)
- Cyp26b1 (cytochrome P450, family 26, subfamily b, polypeptide 1)
- Rhoa (ras homolog family member A)
- Crem (cAMP responsive element modulator)
- Trip4 (thyroid hormone receptor interactor 4)
- Nr3c2 (nuclear receptor subfamily 3, group C, member 2)
- Hdac2 (histone deacetylase 2)
- Klf9 (KLF transcription factor 9)
- Vdr (vitamin D receptor)
- Med1 (mediator complex subunit 1)
- Src (SRC proto-oncogene, non-receptor tyrosine kinase)
- Sstr1 (somatostatin receptor 1)
- Sstr2 (somatostatin receptor 2)
- Mettl21c (methyltransferase 21C, AARS1 lysine)
- Psmc3ip (PSMC3 interacting protein)
- Nedd4 (NEDD4 E3 ubiquitin protein ligase)
- Ppargc1b (PPARG coactivator 1 beta)
- Ncoa1 (nuclear receptor coactivator 1)
- Pgr (progesterone receptor)
- Pou4f2 (POU class 4 homeobox 2)
- Sstr4 (somatostatin receptor 4)
- C13h1orf116 (similar to human chromosome 1 open reading frame 116)
- Calcoco1 (calcium binding and coiled coil domain 1)
- Paqr8 (progestin and adipoQ receptor family member 8)
- Ncoa3 (nuclear receptor coactivator 3)
- Ptf1a (pancreas associated transcription factor 1a)
- Phb1 (prohibitin 1)
- Aldh1a2 (aldehyde dehydrogenase 1 family, member A2)
- Padi2 (peptidyl arginine deiminase 2)
- Park7 (Parkinsonism associated deglycase)
- Rxrg (retinoid X receptor gamma)
- Adipor2 (adiponectin receptor 2)
- Prkaa2 (protein kinase AMP-activated catalytic subunit alpha 2)
- Ddx5 (DEAD-box helicase 5)
- Ahr (aryl hydrocarbon receptor)
- Sstr3 (somatostatin receptor 3)
- Rwdd1 (RWD domain containing 1)
- Kdm4c (lysine demethylase 4C)
- Sst (somatostatin)
- Nr3c1 (nuclear receptor subfamily 3, group C, member 1)
- Rhoxf13 (Rhox homeobox family member 13)
- Taf7 (TATA-box binding protein associated factor 7)
- Carm1 (coactivator-associated arginine methyltransferase 1)
- Ar (androgen receptor)
- Nkx3-1 (NK3 homeobox 1)
- Dnaja1 (DnaJ heat shock protein family (Hsp40) member A1)
- Esrrg (estrogen-related receptor gamma)
- Fkbp4 (FKBP prolyl isomerase 4)
- Gper1 (G protein-coupled estrogen receptor 1)
- Wbp2 (WW domain binding protein 2)
- Nos2 (nitric oxide synthase 2)
- Rxrb (retinoid X receptor beta)
- Ptges3 (prostaglandin E synthase 3)
- Pias2 (protein inhibitor of activated STAT, 2)
- Scgb2a1 (secretoglobin, family 2A, member 1)
- Appl1 (adaptor protein, phosphotyrosine interacting with PH domain and leucine zipper 1)
- Zmiz1 (zinc finger, MIZ-type containing 1)
- Pim1 (Pim-1 proto-oncogene, serine/threonine kinase)
- Thrb (thyroid hormone receptor beta)
- Appl2 (adaptor protein, phosphotyrosine interacting with PH domain and leucine zipper 2)
